t411
Homo sapiens, Harmonizome dataset GeneRIF Biological Term Annotations

Set type: biological term
Association: gene-biological term associations from literature-supported statements describing functions of genes
Measurement: association by literature curation

Genes (7):
AFF1, EPHA7, HOXA7, HOXA9, KMT2A, SIAH1, SIAH2
